Transcription factor: EGR4 (early growth response 4)
Species: Homo sapiens
Database: ChEA3 tissue library, heart
Content: genes co-expressed with the factor in samples of this tissue

Co-expressed genes (300):
HES3, DPPA5, ECEL1P1, CAMKV, ALPG, HRH3, DNMT3B, DAZL, BHLHE23, SOX2, PCSK9, ZDHHC22, FA2H, ACTL6B, CRIPTO3, PIM2, CRYGEP, MAGEA4, CNMD, PNMA5, UTF1, GLDC, NANOGP2, MAD2L2, CRIPTO,
RP11-640N20.6, USP44, MEF2B, SYN3, RP11-240B13.2, FAM120A2P, LHFPL4, PABPC1L2B, DPPA2, CTD-2537I9.19, FAM220CP, POU5F1, PDZD4, NANOGP8, SYT6, RPSAP28, ZSCAN10, ECEL1, KIF5A, PMAIP1, CARMIL3, PHC1, UCMA, ZNF296, MFSD6L,
HMGA1P6, CYP2A13, LEFTY1, RP11-388B24.4, NMU, ERAS, RP11-389O22.4, RP11-307I14.2, TUBB8P7, HHLA1, GUCA1A, TMEM125, RP3-406A7.1, RP11-92C4.4, TERT, LARGE2, RP11-759L5.2, VASH2, GDPD2, FRAT2, MT1G, HTR6, RP11-229A12.2, MEIOB, HTR1D,
EEF1A1P27, GABRQ, FGF19, RP11-214N15.5, AC114755.4, RPL7AP38, RPL4P3, CALB1, RP11-313E4.1, RPS15AP25, CLN8, KCNG3, RPS23P7, RPL7P5, POTEKP, RP11-204K16.1, KRT8P5, RPL18P13, RP11-28P17.3, CTB-85P21.1, HTR3A, AC104076.2, CBLC, RP11-166J22.1, RP11-429H5.1,
RP11-481K9.4, RP11-829H16.2, RPL10L, RP11-347C18.1, RP11-490K7.1, VSTM2B, NPM1P50, RP11-109P14.8, CTD-2061E19.1, JPH4, FXYD7, AC006445.6, CARMIL2, C13orf42, SLC7A3, RP11-804H8.5, CYP2S1, AC108039.1, RP11-440K22.1, CLIC1P1, SCNN1G, CPNE9, RP11-126D17.1, RPS4XP21, ALDOAP2,
AC068137.13, RPSAP25, L1TD1, PRKCG, RP11-249C24.12, RPS8P3, AC016577.1, RP11-543E8.2, PNPLA5, ZDHHC19, RP11-305L7.5, NLRP7, RP11-543B16.2, CRISP2, RPL36AP6, RPSAP11, ZNF398, FOXH1, KRTCAP3, NLRP2, EEF1A1P15, ASS1P6, RP11-329A14.2, RP11-416L21.2, RPS15AP9,
CFAP95, EEF1A1P17, C2CD4C, KLK13, RPL34P33, CRYGD, DMRTB1, RP1-182O16.1, PDCL2, COX5BP1, PRR35, RPS17P2, TERF1, DCAF12L1, AC009413.2, RP11-538P18.1, EIF4A1P6, RP4-570O12.2, RHOV, RPS4XP10, RP4-803A2.1, RPL17P51, SALL2, KLF18, SLC25A3P1,
FCHO1, CKMT1A, RP11-343B5.1, NR1I2, AC104131.1, TUBB8, ABHD12B, SEPHS1, RPL10P1, SCGB3A2, ATP5F1BP1, BTF3P7, RP3-486I3.4, FOXB1, AC092569.2, PLAAT5, GLS2, RP11-267D19.2, TENT5B, RP5-837J1.1, RP5-1155K23.4, BTF3P9, RP11-85G20.2, SYT3, CLPSL2,
RP11-356M20.1, RP11-277E18.2, RP11-104D3.2, EPHX3, VN1R51P, CTC-458A3.1, RPL12P21, RP1-146I3.1, AC006539.2, TTYH1, RPL21P6, NKX1-2, RPLP1P11, TNFRSF8, KLK8, ACTG1P21, CILP2, EPHA1, GABRA5, TSGA10IP, UBBP1, TEX19, MSX2P1, LRRK1, NRADDP,
PKMP2, SLC6A3, RP11-672L10.5, SYNGR3, CRABP1, RP11-547M24.1, FTH1P5, AF131215.1, SHISA7, CKMT1B, ETV4, POU5F1P4, AC099535.4, EIF4E1B, MATK, AP1M2, PLA2G3, CTC-398G3.2, RASAL1, SMPDL3B, ALDOAP1, EIF1P7, C19orf84, RP11-641C17.1, NUTM1,
RPRM, CD19, TMEM132D, ZFP42, PEBP1P2, RP3-406A7.3, HTR2C, PLP1, FGF4, ZNF589, TUBB4A, RPL29P24, RP11-451J24.1, RP11-296A18.5, PRR13P4, VRTN, PIPOX, KLHDC7A, ACTBP2, DRAXIN, RPSAP23, RBM46, ANKRD24, RP11-147K6.2, HSP90AB1,
GRB7, POU5F1P3, CCDC172, PGAM1P2, CD24, TAFA5, IDO1, EEF1B2P2, RP11-344H11.5, ATP5MC2P1, P2RX2, TTLL6, GABRA3, NLRP12, GALNT3, AC005229.5, RPS7P6, PKMP4, PHF21B, RIT2, PRDM14, CR2, RP11-77P16.1, POU3F4, RP6-24A23.6
